microRNA set: regulation of retrograde vesicle-mediated transport, Golgi to ER (GO:2000156)
Species: Mus musculus
Database: miEAA, GO Annotations indirect mature

microRNAs (9):
mmu-miR-125a-3p, mmu-miR-129-5p, mmu-miR-17-5p, mmu-miR-3473d, mmu-miR-450b-3p, mmu-miR-509-5p, mmu-miR-541-5p, mmu-miR-674-5p, mmu-miR-7b-5p
